Gene list: Kidney-L3-Vascular Smooth Muscle / Pericyte
Species: Homo sapiens
Database: Enrichr library Azimuth 2023
Set type: marker genes of a cell type
Resource: https://azimuth.hubmapconsortium.org/

Genes (9):
ADGRL3, CARMN, CCDC102B, COL25A1, DLC1, HS6ST3, MAP1B, PRR16, RGS5
